Organism: Homo sapiens
Source: miEAA, miRTarBase mature

microRNAs (11):
- hsa-miR-16-5p
- hsa-miR-182-5p
- hsa-miR-197-3p
- hsa-miR-222-3p
- hsa-miR-34a-5p
- hsa-miR-3667-3p
- hsa-miR-423-3p
- hsa-miR-4724-3p
- hsa-miR-615-3p
- hsa-miR-6886-5p
- hsa-miR-93-3p

microRNA set: RBM15B
